Organism: Homo sapiens
Source: Harmonizome dataset HPO Gene-Disease Associations
Set type: phenotype
Association: gene-phenotype associations by mapping disease genes to disease phenotypes
Measurement: association by data aggregation

Genes (99):
FANCD2 BMP4 MKKS PTPN11 NDN DCAF17 FANCA BBS1 ERCC8 IFT27 PCSK1 TTC8 HFE SEMA3E IER3IP1 MKS1 BBS10 AR KISS1R RAB3GAP2 BMPR1B ALMS1 TFR2 DMPK SNRPN
LHCGR RBM28 CHD7 BBS12 STEAP3 RIN2 ATRX GNAS LEPR BBS4 POLG BBS2 BBS9 SCP2 TACR3 ERCC3 MAGEL2 POLR3B NR0B1 GNRH1 PRKAR1A CUL4B TAC3 PROP1 CNBP
ALG1 ABCD1 CEP290 CYP19A1 GNRHR BCS1L BMP15 NSMF SLC39A4 ERCC2 BBS7 HDAC8 FANCE RNF216 PROK2 BBS5 SOX10 TRIM32 PROKR2 FGFR1 HJV ARL6 SOX2 WDPCP PNPLA6
WRN CLPP SLC29A3 ANOS1 TWNK FGF8 AIRE SIL1 LHB LMNA FANCC CTDP1 GALT ATM LZTFL1 RECQL4 TP63 COQ2 GTF2H5 ARSL PMM2 POLR3A POLD1 KISS1

Set: hypogonadism
A gonadal disease that is characterized by diminished functional activity of the gonads. (Human Disease Ontology, DOID_1924)
Link: http://compbio.charite.de/hpoweb/showterm?id=HP:0000135
